hlh-29 (BHLH domain-containing protein) (part 2 of 2)
Caenorhabditis elegans, TF2DNA, genes with a predicted binding site upstream

Predicted targets, continued:
ptp-3, F54A3.6, Y55F3BR.7, F33C8.4, cest-27, W04C9.6, K02F3.2, Y82E9BR.7, faah-5, srh-270, H06A10.1, osm-12, pstk-1, twk-4, eelo-1, pid-4, C17G10.7, hpo-32, srsx-40, htrl-1, mrps-18.C, T12D8.10, gcn-1, C10A4.13, srg-20,
chn-1, cwp-5, cyp-13A8, srz-90, T25B9.3, Y43B11AR.3, lips-9, epg-8, F22H10.1, ncx-5, nfi-1, B0563.1, fli-1, fbxc-23, kvs-3, lin-32, nspg-7.2, Y47D3A.5, cwp-3, immt-2, ssp-36, M163.8, Y39B6A.3, col-12, T28F4.4,
fbxb-66, T02G5.4, plp-1, wnk-1, ing-3, F55C12.4, C50F2.4, T22G5.3, Y116A8A.150, idpp-10, H29C22.1, cup-15, W09C2.7, ZK616.5, clec-69, enee-1, K09B3.1, F26D2.16, nlp-49, wago-5, Y57A10A.8, zip-6, unc-22, W09C3.8, ribo-1,
pax-3, C08F1.10, ZK285.2, Y47G6A.25, btb-7, inx-8, nssp-29, C14A11.2, F30F8.9, acs-19, ZK1240.2, kvs-5, ced-13, W09G3.7, Y113G7A.14, mai-1, C45G9.2, F46B6.5, cyk-4, tmem-138, dmsr-13, gab-1, smap-1, F56D2.8, C39D10.5,
flp-15, T21C12.4, Y43C5A.3, fbxa-56, srj-18, F40F8.3, rsa-1, pah-1, C04E7.4, dlk-1, B0001.8, cni-1, chs-1, him-6, F12A10.8, C03C10.9, tftc-5, T09D3.9, T23B3.6, Y26E6A.3, clec-198, Y37H2A.11, R13A1.1, sql-1, let-754,
pole-1, wdfy-2, ccdc-12, T20D4.15, swt-4, mps-2, nspd-8, npl-4.1, cutl-9, gcy-6, linc-121, cki-1, ptr-14, nsph-1.1, cmtr-1, ivd-1, srh-97, let-805, nssp-1, taf-9, F40A3.3, tppp-1, F56D6.12, gmap-3, srd-50,
Y73B6A.2, syp-2, C27F2.6, clc-18, nstp-6, F02A9.7, F09G2.2, pho-13, F27B3.8, smz-1, ZK858.6, glb-6, C49G9.2, bus-22, Y51H7C.10, memi-1, M01F1.9, T19C4.5, F10G8.9, clec-173, F32B5.6, lgc-55, Y37H2A.12, H14N18.4, T06A4.1,
elf-1, C16D6.3, K05F1.6, dpy-19, pept-2, aakg-5, C49F5.6, nhr-223, F23B12.1, Y25C1A.13, str-76, K02E11.11, Y62H9A.14, C42C1.3, Y57G11C.1131, pmt-2, srb-12, hzl-1, soc-2, T27A10.6, ZK1240.6, F42A10.9, rrsr-1, Y57G11C.18, nssp-37,
eif-2gamma, ceeh-1, clec-228, F20B10.3, dhgd-1, str-25, ahcy-1, spe-55, cpsf-1, gst-42, helq-1, srx-118, alh-11, K03H6.1, fubl-1, bpnt-1, rgr-1, Y73B6BL.37, ctl-1, C01F1.6, Y45G12C.3, R01H2.1, T23B12.5, hal-2, ZC395.4,
K01A12.4, Y48G1C.7, tomm-20, Y48A6C.4, F36D1.8, prmt-4, arc-1, AC8.4, ZK688.5, memi-3, utx-1, nmy-2, men-1, lec-5, Y57A10A.1, rab-14, clec-209, F42H10.6, fbxb-71, acdh-1, F41E7.6, C33B4.5, ubq-1, F57A8.6, spi-1,
pfn-3, C16D9.9, ccm-2, ola-1, crp-1, lst-6, mut-16, phg-1, tnt-4, madf-9, frm-8, T04C10.3, acc-4, str-265, best-1, trx-2, drr-2, rde-8, oac-32, ceh-57, cror-1, R151.1, D2063.1, F32D1.11, clec-238,
srx-95, T09F3.4, Y77E11A.12, mec-2, gipc-1, nhr-271, W06D11.3, dmsr-14, dmsr-15, W04C9.2, W03G1.2, srx-104, R07B7.2, set-5, T06G6.6, pqn-74, ubc-12, eelo-2, fath-1, kel-1, tag-77, F58A4.6, ugt-17, ZC404.2, fis-2,
M03D4.4, H12I13.5, Y43F8B.9, R13H4.6, T13H5.1, C30G4.7, tspo-1, dnj-19, his-13, pgp-1, saeg-1, T27A8.2, nprl-3, slcf-2, math-34, F41E7.9, sdz-3, lgc-24, pals-5, F35C8.8, abu-1, C03F11.4, T02H6.3, mdt-26, cct-7,
ZK896.5, C30E1.4, nep-14, sqv-1, wee-1.3, dct-16, snt-2, asp-16, asp-3, nmad-1, ztf-1, frpr-14, ZK896.4, F58B4.7, C26B2.7, ZC196.9, zak-1, nxnr-1, twk-13, spp-4, F08D12.12, gras-1, efhd-1, prx-5, C17B7.9,
dhhc-4, srh-30, F59B1.10, lgc-21, nhr-226, R11G1.7, pqn-11, ZK1290.15, D1044.1, Y23H5B.12, Y105C5A.15, alh-10, C29F9.5, swip-10, ddn-3, W03D8.9, air-1, F10E9.10, Y23B4A.1, phy-4, spsp-1, W06A7.2, C45H4.13, lipl-1, ilc-17.1,
nas-6, hil-2, C37A5.11, nlp-56, C14E2.4, K02C4.2, F54B3.4, BE10.5, cutl-3, gldi-11, his-9, spp-15, mrpl-40, sre-27, mks-6, asah-2, wdr-48, C26D10.3, knl-3, bud-13, srd-32, mtcl-1, haly-1, snpc-3.2, sod-3,
rrp-1, ZC21.10, C01F6.14, col-162, clec-119, pals-31, ssq-3, Y54E5A.8, mcrs-1, rpy-1, ssp-37, ZK262.4, Y79H2A.12, str-245, F55G7.4, mel-26, tbc-6, fbxa-156, odr-8, btb-16, T19D12.5, Y49E10.25, F35A5.2, brp-1, algn-2,
tsp-2, scl-8, tlk-1, srj-29, F33H2.2, sshk-1, ttll-15, F54C9.9, F35B3.7, spsb-2, C30F8.3, daf-31, riok-3, W03G11.2, ikke-1, F45D3.2, supr-1, klp-3, lipt-1, degl-1, srh-241, zipt-16, Y19D10A.4, otpl-3, Y75B12B.1,
Y53C10A.6, F37A4.5, srj-20, Y37D8A.4, T24B8.7, W05B2.2, C15C8.7, nhr-66, attf-4, Y56A3A.7, K08C9.10, srsx-9, Y82E9BR.10, gcy-35, dpf-1, lgc-20, T22C8.6, Y73B6BL.20, F40F8.11, K09E3.7, sptl-2, bath-25, ife-3, mrpl-39, zmp-3,
srh-55, his-11, M110.3, nspg-4, Y51H7BR.8, myo-2, C24H10.2, F35D2.6, K11D12.11, H27A22.1, C38C3.6, snr-5, kin-36, H28G03.2, smp-2, dpl-1, M163.7, C17C3.5, srx-74, C14C6.5, F47D12.9, srt-18, T12B5.15, ttr-3, W02D7.12,
eif-3.H, srx-66, srz-4, sra-22, bath-23, C14A11.9, enu-3.4, Y43F8B.19, T27A1.1, F14D7.2, nhr-290, T19H5.4, pig-1, srx-47, wht-2, C26F1.1, gyf-1, jamp-1, dpm-3, mans-2, F46G10.2, F16B4.6, C51E3.6, fbxb-74, M163.10,
pes-5, ZC247.2, acdh-2, Y47D7A.7, C09D4.1, fos-1, fbxb-9, zmp-6, pax-1, Y56A3A.28, T06E8.2, ZC443.3, cox-7C, enu-3.5, mrpl-23, kvs-4, irld-20, lin-18, C06H5.8, F45E1.2, dnc-3, srh-210, wdr-5.3, str-111, mrps-18C,
Y60A3A.16, fmo-5, Y47H10A.4, cec-10, try-4, F25B4.4, orai-1, C28H8.2, F09F9.1, snx-27, exl-1, rilp-1, Y54G2A.50, W04C9.5, srx-13, Y38E10A.1, clec-109, dgn-1, nlp-48, tram-1, str-12, gen-1, F20G2.1, F09F7.5, tcer-1,
srh-10, gst-30, trx-1, srbc-17, T12E12.6, nhr-90, fut-6, nuaf-5, W09G3.8, col-113, taf-6.2, idpp-9, nud-2, sulp-7, ops-1, linc-114, egrh-1, dpy-2, tbx-38, oac-54, T19B4.5, mrp-4, cyn-2, fat-1, Y73F8A.13,
rec-1, T07C4.3, algn-3, F47D2.11, C28A5.6, ceh-75, msrp-3, D2005.7, ZK945.7, R11F4.2, ets-6, unc-2, C47A10.16, clec-70, C16C8.14, sri-74, C27B7.9, F48E3.2, asp-19, K08C9.6, fbxc-24, C25E10.4, C11G10.2, ZK484.6, K08D8.6,
moa-2, nfx-1, pas-6, F53B7.4, twk-24, C25A1.16, pha-4, C46G7.5, pud-2.2, C53C11.5, Y82E9BR.1, nrf-6, suf-1, C14C6.12, pgp-13, mrpl-17, Y43F11A.4, srd-17, clp-4, gda-2, Y38H8A.7, snb-6, C18H7.14, C16C8.8, nhr-190,
gad-1, F10E7.2, C34C12.2, Y39B6A.1, rbm-7, F07H5.7, cdh-9, ttbk-7, C03A3.2, T06C12.14, K04F1.1, rnp-5, chp-1, rme-8, col-101, sre-24, F54D11.4, cyp-33E3, str-92, Y51B9A.6, ten-1, col-9, K11H3.3, W02D9.6, C05C12.6,
R05A10.8, Y55F3AM.11, nhr-162, str-55, Y38C1AA.7, D1046.2, spc-2, snf-3, puf-8, nduf-7, zmp-4, R03G8.1, Y73B6BL.44, vpr-1, K04G7.1, cyp-32B1, C10B5.3, cnx-1, W07B8.4, F01F1.15, hut-1, rnp-3, srx-26, F13B9.2, lon-2,
aprt-1, W03C9.5, mmaa-1, mrpl-28, scyl-1, rplp-0, Y45F10D.2, bus-5, acs-11, srxa-15, M7.12, C06B8.11, F49D11.4, bli-6, ZC204.14, spig-12, K07C11.8, clec-143, ZK1307.4, C14A6.8, Y55F3AM.21, C54C8.3, R12G8.1, plpp-1.1, pid-1,
Y62H9A.8, nsph-4.2, irg-3, Y42H9AR.1, fnci-1, T22D1.18, ZK669.3, nlp-66, Y65B4A.8, R05A10.7, trpp-1, dsc-1, cyp-34A9, F13A7.14, srh-52, C01B4.7, scp-1, T11B7.2, inx-2, nssp-54, F21A3.3, F10G7.6, dpyd-1, sqt-2, T15D6.1,
W09B7.1, 21ur-13728, ZC84.1, T20D4.12, ptrg-1, gdh-1, C48B4.7, F22E12.1, egl-13, K02E7.7, prdm-14, cyl-1, efn-4, tric-1B.2, lite-1, jud-4, R03E9.2, M162.7, W10G6.1, fbxa-36, F49E2.5, F49E10.2, F41F3.3, gly-5, exc-1,
syx-17, lec-11, rpn-11, R04A9.9, zyg-8, col-168, T02E9.6, pugs-11, rps-7, gstk-2, inx-19, nhr-150, C13A2.4, stip-1, dmd-10, ZK1053.4, irld-27, pals-30, igdb-3, 21ur-10032, T05C12.8, T03E6.2, gba-1, egc-2, C28D4.7,
F20G4.2, F23D12.11, srh-76, oat-1, R102.3, Y43F4A.4, dhs-12, tkt-1, kreg-1, E02H4.6, C52B11.4, col-83, srg-56, idpp-12, dgk-1, F35E8.6, sur-2, T05B9.2, str-196, str-7, ugt-38, gcy-4, cyp-34A6, sdz-5, tap-1,
plc-2, Y62H9A.4, W01H2.2, C30G12.3, sru-2, srm-1, clec-88, urm-1, smg-1, H14E04.3, F25B5.6, C06C3.10, ZK856.11, T01C3.3, ZK328.6, F09C11.1, F22B7.1, srg-57, gtnt-58, fan-1, tald-1, kbp-2, T21C12.8, pdpr-1, nlp-21,
sec-23, C17B7.8, pssy-1, npp-1, F40G9.14, srxa-8, rps-17, bath-44, nhr-35, C17C3.1, his-31, cyn-9, T02B11.9, vps-34, Y66D12A.8, C25E10.5, R53.4, ZK105.5, F44E5.4, semi-1, fbxa-84, nlp-62, Y51B9A.7, smr-1, rpa-2,
faah-6, rde-11, F38B6.2, gst-10, oxa-1, ifa-4, T20F7.3, srh-170, F19F10.8, Y38F2AR.6, Y65B4A.7, C23H4.8, C26B2.5, Y54G2A.12, K03A11.5, C28H8.8, F35E12.9, tsr-2, spe-29, F34D6.1, R02F11.10, his-35, F47G4.4, dsl-4, cup-2,
usp-50, sri-25, memb-1, col-98, pugs-6, C34B4.2, gst-27, srz-1, Y11D7A.8, mgl-3, nhr-266, upp-1, ears-2, dmsr-11, rpl-34, pac-1, hst-6, tnt-2, nhr-164, K11H3.4, Y62H9A.12, srd-16, scl-23, fbxa-206, C49C3.7,
lgc-25, T22B7.4, T22F3.11, F17H10.2, clec-108, Y41G9A.5, serp-1.1, F59B10.2, C14A4.12, bir-2, isp-1, nhr-133, W05E10.2, akt-2, hasp-1, T22B2.5, ulp-5, K08E3.2, C56E6.7, rskn-2, kap-1, cdgs-1, maoc-1, C08A9.3, F58B4.2,
pud-2.1, F13D12.8, nssp-3, sox-3, F35C11.5, gly-10, pqbp-1.2, clec-141, got-1.2, irld-48, Y53F4B.36, nssp-68, C03B1.14, pks-1, K09F6.6, cls-1, Y75B8A.8, eat-17, set-28, B0348.1, ykt-6, cpna-5, prg-2, K10F12.6, F55A11.7,
imb-3, W01C8.5, zhp-1, syx-2, his-72, Y69A2AR.32, spe-6, srx-50, chtl-1, clec-20, tag-342, Y39A1A.22, srt-8, C49A1.10, mrps-31, rnf-121, F53B2.5, M03A1.8, Y38F1A.2, ksr-2, aptf-1, C01G6.4, Y53H1B.2, algn-9, nhr-28,
B0457.4, hex-5, C06A5.3, Y57A10A.24, W04G5.3, srh-266, cht-5, F54G2.1, nhr-114, kmo-1, B0495.5, dsb-3, str-162, F20C5.5, elmd-1, F53B1.8, gbas-1, lin-15A, nhr-227, ZK1240.5, fbxb-84, ZC477.3, eat-4, gtnt-23, sek-4,
larp-5, T24D8.6, C50H2.7, srg-64, T27A8.4, nspa-5, aagr-4, ztf-17, prx-3, C05E4.12, gsp-4, egl-30, hum-7, T08G3.7, mrt-2, C03C11.1, pmk-3, Y105E8A.2, C32D5.14, srd-44, C03H5.9, dlst-1, ZC53.2, Y54E5A.5, sru-8,
C04G6.2, R05D3.12, F14B4.1, hlh-29, cisd-1, F21D9.1, abts-1, D2030.3, F41C3.1, ceh-18, srg-66, spe-44, mff-1, str-106, C39B5.6, T15B7.1, fbxb-72, K08D8.7, C25H3.3, malt-1, srbc-70, him-8, C24A8.6, F20D6.10, clec-191,
npr-41, ppgn-1, fbxa-12, col-146, Y17G7B.23, Y95B8A.4, F26H9.5, dab-1, srh-287, W03D8.5, F31F4.11, chil-21, K12D12.5, F40G9.7, tba-4, F55D10.4, sap-140, lron-2, gcy-18, ttc-17, Y51H7C.9, C51E3.9, T26E4.3, pcyt-2.1, Y39B6A.32,
T24D5.3, dbd-14, him-19, tos-1, ZK1010.2, tra-3, T25B9.8, aspm-1, acy-4, dph-5, eakr-2, W02B3.3, Y73B6BL.27, W03F9.11, T19D12.2, C44H4.6, K09H9.1, C31B8.2, lsy-2, pgap-1, Y22D7AR.3, Y66D12A.7, wdr-20, Y18H1A.4, tars-1,
K02B2.6, lgc-34, hil-5, xbp-1, srx-88, hars-1, F58F6.6, hrde-1, ZK112.4, rike-1, perm-3, npp-2, R13A5.15, sym-4, aaim-1, col-179, F40H6.5, F30A10.15, clec-133, W06F12.3, fzy-1, F56C11.3, tric-1B.1, got-2.2, R52.6,
fau-1, mab-31, ZC250.2, avr-15, ncam-1, ZC190.8, comt-1, T02C5.1, cyk-1, F55G7.1, ZK757.2, R01E6.7, ZK218.4, swd-2.2, F54H12.4, ZK154.4, slcr-46.3, eat-20, fbxa-188, ogdh-1, Y68A4B.3, R05H10.7, grl-14, nhr-269, R102.8,
btb-20, srx-117, T01D3.6, F44E7.7, K09H11.11, rpn-9, ccch-3, apa-2, rsd-3, F01G10.10, wago-10, F32D8.13, F34H10.2, nspa-9, ZK6.8, fbxb-13, Y53G8AL.3, unc-94, R12C12.5, Y69H2.1, sgt-1, his-63, pdk-1, F43E2.1, pezo-1,
str-145, tnt-3, chil-3, npr-31, ugt-30, ZC204.12, srd-66, gpa-3, C18D4.4, E02H4.7, coq-8, Y66A7A.9, T19H12.6, F58H10.1, F36A4.2, dhs-8, sru-23, nhr-32, rab-5, F58F9.3, fbxa-44, R186.3, lbp-2, Y47G6A.9, T13F2.4,
Y41D4A.7, idhg-2, F21A9.2, C54D10.13, F56A4.4, F20B6.1, B0280.11, npl-4.2, cylc-1, H31G24.1, his-59, idpc-2, col-80, psf-1, F31C3.6, K04C1.3, prk-2, nol-53, msra-1, Y48G10A.1, lit-1, C25A11.2, M04C9.2, clc-26, Y26G10.5,
pigm-1, cpb-2, F52B11.2, T11F9.13, maph-1.1, capg-1, ZK666.2, M153.3, C03A7.12, F55F3.4, F32D8.7, M03B6.5, ifd-2, E04F6.4, fbxc-39, taf-6.1, ZK507.3, his-6, F43G9.8, Y39B6A.69, R04D3.3, del-6, srw-61, T23F1.3, klp-17,
decr-1.2, pbs-5, nkcc-1, ser-6, M04F3.5, T08B1.1, ZK666.1, ugt-31, Y52D5A.2, F02E11.3, bkip-1, C09B8.4, C09G9.8, K10C9.1, F08G12.3, ttbk-2.2, F10G2.2, nog-1, adk-1, C02B10.3, C29A12.1, sri-31, her-1, C26E6.12, F09F7.6,
ptr-9, eif-3.G, txt-6, flp-8, unc-3, mecr-2, F59D6.1, hmg-3, ZK643.6, F35H12.5, Y71G12B.13, srbc-24, ZK666.8, C13G5.2, ric-19, F39H12.1, cal-1, C37C3.12, ndk-1, dmsr-4, frm-1, syf-2, elt-6, str-226, W08E3.4,
madf-11, mrpl-58, ngn-1, F53E10.3, pir-2, H23N18.6, nsun-5, F09B9.4, T13A10.2, srv-10, C34B2.11, K02F6.3, srh-269, Y57A10A.29, H18N23.2, nssp-8, srd-60, F28H1.1, srd-26, W10G11.2, mecr-1, sec-61.G, srx-64, C33F10.11, spds-1,
htp-1, ncx-10, F02E9.7, B0303.16, kbrl-1, mab-21, tbx-2, H25P06.5, gpx-4, T15B7.14, C05D11.5, lsm-5, fbxa-168, fbxa-139, sru-39, znf-706, mxl-2, R05G9.1, D1086.9, F41G3.3, Y102A5C.2, irld-10, Y22D7AL.10, tag-96, F01D5.3,
fbxb-83, enu-3.2, tsct-1, C02F5.2, hmit-1.1, tdpt-1, C27A7.9, C06B8.2, rcan-1, Y42H9AR.5, srh-284, Y53F4B.5, clec-41, tba-5, nhr-80, scl-24, C45B2.2, col-115, rrf-2, D1046.16, ZC15.1, T23G11.11, fbn-1, ZC395.5, rop-1,
math-7, pef-1, ttr-51, txt-4, spe-36, F13B12.7, ZK675.4, AC8.11, H31B20.2, F15G9.5, C09H10.5, Y26G10.1, Y24D9B.1, mboa-5, F54F7.10, tank-1, Y32F6B.1, dlat-2, B0035.18, W01A11.7, F01D5.8, pat-4, F54C9.7, Y39G8C.2, F48G7.9,
tmc-1, fut-3, tag-266, srx-51, F33A8.7, B0464.6, ZK262.20, cogc-2, hpl-1, mrpl-38, srh-134, Y57G11C.20, snr-1, tmed-10, C02H6.3, Y2H9A.6, fbxa-62, unc-62, C16C10.9, pxl-1, F54F12.2, pals-15, K03D7.9, Y53C10A.10, Y105E8A.20,
R12C12.9, F55A11.6, C17E7.9, Y46E12BL.2, spig-4, Y49A3A.4, F10C1.3, linc-1, sop-3, ttr-58, sucg-1, mrps-15, lrpc-1, nprt-1, pud-3, K07A12.5, cdd-2, nbet-1, ZK228.13, K02E10.7, vit-6, C02D5.2, F44F4.3, C46C2.3, Y73B3A.21,
srbc-65, ech-3, C23G10.10, C23H5.11, abts-2, Y54F10BM.12, rab-11.2, cuc-1, exp-2, W08F4.1, B0035.3, K09C4.5, nspa-2, F49D11.3, erfa-3, ZC443.2, Y57G11C.36, F44E5.15, C47E8.11, shn-1, C33D9.13, nep-2, ift-43, T23D5.3, zmp-1,
dagl-2, C54F6.18, odr-4, gpa-14, acs-18, sre-31, scpl-4, col-55, W03B1.1, lap-1, Y45F10A.7, ztf-13, R08C7.1, W04A8.5, Y46H3D.1, Y38F1A.1, asns-1, cyp-13B2, nhr-60, nhr-214, dpy-28, T20F5.6, ZK813.4, C17B7.14, C54G6.3,
srj-6, mrpl-19, ndab-1, F36A2.9, M142.5, vha-8, F14E5.2, str-39, ZK262.19, ZC477.7, sru-1, bre-4, sknr-1, T03F6.9, lgc-13, hsp-4, pqn-41, T27E4.1, srx-31, Y57G11C.1144, cgp-1, hum-4, F46E10.3, Y55B1BL.1, str-101,
H20J04.7, F17E9.15, rips-1, lev-9, F01D5.10, gtnt-43, srr-8, cdt-2, mrpl-36, cht-2, gipc-2, F14F8.8, F10D11.3, trap-3, twk-48, F14H3.4, syf-1, ceh-88, unc-26, Y71G12B.23, mdt-28, T20F5.8, ZK546.7, smo-1, best-17,
scc-1, snf-2, str-264, srg-69, bltp-3B, egl-45, srw-66, R03G8.6, srw-137, trap-4, F33E2.10, D2005.6, nspe-2, col-110, Y54G2A.32, C49F5.3, Y38F2AL.12, srw-6, C45B11.2, F23F1.10, clec-260, F07G6.10, gpn-1, F40H6.6, col-48,
T28F4.1, F41H10.3, spch-2, spp-11, hpo-26, kxd-1, kcc-1, irld-63, F37D6.4, dsh-2, B0495.9, rpn-1, mrp-5, tag-18, T10C6.7, R09E10.13, Y7A5A.3, ugt-65, eri-9, nifk-1, cah-4, rgs-6, coh-4, pho-14, tbx-37,
dpsm-1, BAH-4, T02E1.7, flp-6, puf-3, ugt-54, Y71F9B.14, R09F10.3, slt-1, Y64H9A.2, pacs-1, fbxb-79, srab-3, lmp-1, ttr-38, Y48A6B.10, F54A3.2, T24D5.2, ttr-33, acr-12, ZC513.1, T23G5.2, alg-4, nssp-55, gldi-5,
C34F6.11, ZK354.7, glb-15, dylt-2, clec-74, C30F12.2, cpg-8, W04G5.16, msp-50, let-4, csnk-1, nhr-82, str-66, abcf-3, bli-1, anoh-2, copz-1, rgl-1, spin-4, C39B10.5, fis-1, Y57G7A.8, Y37H2C.4, wht-7, nas-7,
rev-3, sre-15, abu-9, ZC434.4, nlp-1, zhit-3, F14F3.4, srw-91, vha-1, tdpo-1, T08A9.13, mksr-2, mcm-4, F52G3.1, srd-8, Y54G2A.38, cnc-5, T20D4.9, F58D5.6, F36A4.1, pafo-1, F53B1.2, F02E9.5, cpn-3, R186.8,
C14E2.6, ent-1, pid-2, ssp-28, C17C3.15, C40A11.8, npp-7, vab-10, F53C11.4, aakg-3, Y52B11A.8, srh-149, Y43F8B.18, nhr-10, sre-6, smk-1, hlh-16, str-125, lec-2, T06C12.11, K07E1.1, zfr-1, W02G9.10, npp-24, rpn-5,
Y73F8A.12, cox-17, mtl-1, max-1, pqn-90, C08B6.14, ugt-37, chtb-2, alh-7, fbxa-201, sri-36, F44A2.3, C02B8.7, Y39F10A.3, alkb-1, ctbp-1, F52F12.8, cdk-11.1, srxa-14, ubc-18, fip-2, fbxa-137, trip-4, mth-2, mis-12,
hlh-26, acd-5, F08H9.2, ser-2, T07G12.8, ttr-28, str-96, T02H6.10, F35D2.3, pzls-1, flp-21, nhr-193, sld-2, cyp-31A5, T05H4.4, col-50, pes-2.2, nhr-139, mrps-11, F29A7.6, C17C3.2, F26F4.8, rpl-31, F47F2.2, algn-14,
ZK1025.3, T28C12.6, btb-18, str-38, dvc-1, F18H3.1, scrm-6, C05G5.7, rcat-1, Y69A2AR.18, clec-59, unc-14, Y105E8A.14, inx-20, pycr-1, C02B4.3, D2096.5, atp-1, Y54E5B.2, rsl-24D1, clec-212, T03F6.6, srz-97, cogc-6, K09H9.7,
btf-1, T02C1.2, srz-60, srab-13, C35C5.9, R07B1.6, col-77, dib-1, eef-1B.2, acr-2, plp-2, che-2, ife-5, srh-50, C33A12.3, npp-6, CC8.2, F28C1.3, K10C8.4, T23D8.3, srx-77, flap-1, bus-19, K10D6.3, T24E12.2,
C39H7.4, C17E4.11, pugs-2, T02H6.11, srb-15, col-45, hmt-1, cdr-6, srw-19, pgp-11, srxa-12, Y92H12BR.3, ark-1, grl-26, lec-6, C18H2.2, pmlr-1, his-2, W04A8.6, C38D9.2, ugt-28, srd-42, K11G9.5, ZK930.6, K09E9.1,
F21F3.4, gid-8, srx-36, cutl-16, R09H10.2, C53B7.6, R07B7.8, hil-1, zipt-7.2, B0302.5, fbxa-219, vps-52, T16G1.6, cif-1, B0379.6, ubc-20, C55A6.12, wts-1, coa-3, cpg-19, F53F1.3, npr-21, hrpr-1, mig-32, C17E4.10,
Y49F6C.8, hphd-1, Y39B6A.34, F28H6.6, C50H11.17, srlf-31, F58F12.3, C01A2.2, lgc-38, nhr-102, faxc-2, Y37A1A.4, wdr-4, vha-4, gtnt-10, C07A4.2, irld-3, F41G3.10, nlp-71, C10C5.3, mua-3, rsef-1, F53H4.2, msrp-5, K03A11.1,
bre-5, D1086.6, rgs-5, R106.1, K04C2.7, nssp-50, wht-8, lim-8, K12C11.7, nhr-157, K03A11.6, C15H11.13, pot-2, R13A1.7, brf-1, F36F2.7, bath-41, pigx-1, let-413, srdf-3, agl-1, srw-41, dct-6, T18D3.6, F52E1.2,
F57B7.2, uev-3, oef-1, C34D10.1, fbxa-211, Y17G7B.8, srz-85, Y38H8A.1, T19A5.3, clec-46, F35C8.5, try-1, K03H9.1, zig-13, C30H6.9, ugt-6, nmy-3, gar-3, ZK899.6, gcy-23, akir-1, clec-19, sfxn-5, Y73B3A.16, ZK1058.9,
flp-2, rpl-27A, Y17G9B.4, mam-4, F35F10.7, F20B6.5, F54F7.8, osm-3, K12H6.10, glb-26, bnc-1, oac-39, eel-1, prde-1, his-25, tbx-11, clec-58, pqn-72, gegf-1, fbxa-97, B0365.9, unc-40, clec-253, dhs-27, Y73B3A.1,
F31B9.4, B0285.6, F44A6.4, gsp-1, C54H2.4, ubxn-1, fbxb-101, frpr-5, Y73B3A.9, 21ur-14670, srt-72, Y97E10C.1, C10A4.9, capa-1, clc-20, lipl-3, slc-30A5, srd-21, ZK1225.1, T16G1.7, ddx-46, asd-1, tfg-1, Y116F11A.6, trr-1,
dhsl-4, T22C1.11, F19G12.2, Y53F4B.17, bath-47, Y37H2A.7, ZK1055.7, apy-1, srh-82, R09E10.10, Y73B6BL.31, ech-1.1, unc-101, ubc-3, fbxa-32, cox-5B, gmn-1, toe-1, gst-38, spin-3, T10H4.13, czw-1, rpt-2, rplp-1, F25D1.8,
F22F4.4, din-1, phb-2, wht-4, H06H21.8, atf-8, srz-83, mob-2, C36B1.6, rps-6
